Dysspondyloenchondromatosis
Homo sapiens, Orphanet rare diseases and associated genes

Dysspondyloenchondromatosis is a rare skeletal dysplasia characterized by anisospondyly and multiple enchondromas in vertebrae and the metaphyseal and diaphyseal parts of long tubular bones, leading to kyphoscoliosis and lower limb asymmetry.

Identifier: ORPHA:85198
Parent terms: is a Primary bone dysplasia with disorganized development of skeletal components

Associated genes (1):
- COL2A1 (collagen type II alpha 1 chain): disease-causing germline mutation(s), PMID:22570642 PMID:26250472
